Disease: hypertrophic cardiomyopathy 14
Species: Homo sapiens
Database: Alliance of Genome Resources disease annotations
Description: A familial hypertrophic cardiomyopathy that has material basis in mutation in the MYH6 gene.
Identifier: DOID:0110320
Synonyms: cardiomyopathy familial hypertrophic 14; CMH14
Parent terms: is a familial hypertrophic cardiomyopathy
Evidence codes: IAGP association of genotype and phenotype; IEA electronic annotation

Associated genes (1):
- MYH6 (myosin heavy chain 6): implicated, IAGP | implicated via orthology, IEA based on Myh6 (Mmu), Myh6 (Rno)
